Organism: Homo sapiens
Source: Enrichr library Rare Diseases GeneRIF ARCHS4 Predictions
Set type: genes associated with a disease
Resource: https://www.ncbi.nlm.nih.gov/gene/about-generif

Genes (200):
KIAA0513 CALM3 SEPTIN3 ADGRB2 RIMS3 SCN2A SV2A PKD1 MTURN KIF1A ANK2 DIRAS1 STX1B PSD SYP GDI1 PCDHGC5 DOCK3 CAMK2A GABRG2 TMEM151B PHF24 ZNF365 SPTBN4 DNAJB2
KCNJ4 NCS1 NCDN NFASC CAMKK2 MAPRE3 SNCB LMTK3 RAP1GAP CLIP3 CRTC1 SNAP91 SYN1 TOLLIP GABRD TMEM59L SULT4A1 SLC12A5 KIF5A RP5-1187M17.10 PNMA8B KNDC1 AK5 ARNT2 UNC13A
PRKAR1B DNM1 SLC22A17 BSN FAM131B TEF PDZD4 RBFOX1 GABRA1 CAMK2B CPNE6 FAM163B PRRT2 MBP GRIN2C CADM3 GNAO1 SLC1A2 KCNQ2 TPPP RBFOX3 VAMP2 ATP6V0A1 ABCA2 DLG4
JPH3 PLEKHB1 LYNX1 NAPB ARHGEF25 B3GAT1 ASPNAT PACSIN1 ATP2B2 RUNDC3A MAPK8IP2 SLC6A17 CCK SYN2 CPLX1 HPCA PPFIA3 CALM1 FAIM2 PEX5L PAQR6 THRA RAB6B KCNC3 SCAMP5
MAPT TSPAN7 TMOD2 SYNPR NYAP1 VSNL1 CHRM1 SYT7 NDRG4 ATP9A TUBB4A KCNT1 BRSK1 RPH3A SCN1B SYT11 ADCY1 NPTX1 UNC5A RASGRF1 IQSEC3 PREPL SNPH SYT1 NGEF
YWHAH KCNJ9 PPFIA4 MAP1A ADAM11 AGAP2 DIRAS2 MAP3K10 GAS7 CABP1 KCNS1 SCD5 GRIN2A IDS SNAP25 DLGAP1 SLC6A1 GPRC5B GABBR1 ATP1B2 SEPTIN4 PPP2R2C PHYHIP SV2B NPTXR
CHN1 CDK5R2 CADM2 SEPTIN5 APBA1 OLFM1 CEND1 MAPK8IP1 CHD5 FAM168A APBB1 FBXL16 SCN2B SRCIN1 KCNA2 STXBP1 ATP1A3 KCNC1 NRGN SLC25A23 RAPGEF4 HAPLN4 KIF3C YWHAG MCF2L
DNAJC6 CNTNAP1 GRIN1 NRXN2 APLP1 GALNT17 SLC8A2 STX1A KCNH3 CPLX2 SYNGR1 CLSTN3 CASKIN1 HCN2 EPB41L1 SLC17A7 RAB3A ATP2B3 CA11 NDRG2 CAMK2N1 HPCAL4 SPTAN1 SLC6A7 LGI3

Set: Dravet syndrome
